heart primordium
Mus musculus, TISSUES (Jensen lab), knowledge channel; confidence from 1 to 5

Identifier: BTO:0001887
Parent terms: is a primordium
Aspect: BrendaTissueOBO

Genes annotated directly: confidence 4, UniProtKB-RC (13):
AU040320, Cndp2, Irx4, Luc7l3, Myadm, Necap1, Nherf2, Ptgr2, Rap2c, Smad1, Spin1, Ssr2, Zfpm2
